# disco (disconnected)

Organism: Drosophila melanogaster
Source: ChIP-Atlas target genes
Method: ChIP-seq peaks within 1 kb of the transcription start site, averaged over public experiments; at most 1,000 genes are listed

Genes ranked by mean peak score (1000):
ORY, CG43711, CG14448, His4:CG33909, His4:CG33905, His4:CG33903, His4:CG33901, His4:CG33889, His4:CG33887, His4:CG33885, His4:CG33883, His4:CG31611, His3:CG33866, His3:CG33863, His3:CG33860, His3:CG33857, His3:CG33854, His3:CG33851, His3:CG33848, His3:CG33845, His3:CG33842, His3:CG33839, His3:CG33836, His3:CG33833, His3:CG33830,
His3:CG33827, His3:CG33824, His3:CG33821, His3:CG33818, His3:CG33815, His3:CG33812, His3:CG33809, His3:CG33806, His3:CG33803, His3:CG31613, His2B:CG33904, His2B:CG33898, His2B:CG33896, His2B:CG33894, His2B:CG33892, His2B:CG33890, His2B:CG33868, His2B:CG33910, His2B:CG33902, His2B:CG17949, His2A:CG33829, His2A:CG33826, His2A:CG33823, His2A:CG33820, His2A:CG33817,
His2A:CG33814, His2A:CG33808, His2A:CG31618, His2B:CG33908, His2B:CG33906, His2B:CG33900, His2B:CG33888, His2B:CG33886, His2B:CG33884, His2B:CG33880, His2B:CG33878, His2B:CG33870, pnr, Cp38, CG12679, disco, Sgs3, CG7512, Muc26B, CG9682, CG18404, 18w, grn, Dr, ap,
His2A:CG33865, His2A:CG33862, His2A:CG33850, His2A:CG33847, His2A:CG33844, His2A:CG33841, His2A:CG33838, His2A:CG33835, His2A:CG33832, Rsf1, Hmx, H15, Moe, Lim1, CG17698, bnl, His2B:CG33882, His2B:CG33876, His2B:CG33874, His2B:CG33872, Vsx2, cad, Optix, CG6454, CG5746,
CG31637, jing, pyd, opa, tup, caup, drl, dpr16, His4:CG33899, His4:CG33897, His4:CG33895, His4:CG33893, His4:CG33891, HmgZ, exex, pnut, Poxn, CG32813, brk, His2A:CG33859, His2A:CG33856, His2A:CG33853, CG2321, CG2006, cnc,
mub, gprs, Tsp42Ea, CG30159, Alk, ss, kibra, Abd-B, His4:CG33869, rt, hh, Mob2, His4:CG33881, His4:CG33879, His4:CG33877, CG12581, lbe, dac, Gnpnat, fkh, Ndf, tsh, disco-r, Nost, CycE,
Con, Spase12, hry, chrb, lmgB, Vha13, Nup58, ey, tou, Eip63E, CG8160, CG45263, l(3)neo38, ergic53, His4:CG33907, Rtnl1, not, lawc, Orp8, CG31223, Adss, Akap200, InR, fz, ec,
svp, REPTOR-BP, side, His4:CG33875, His4:CG33873, His4:CG33871, Dll, Vsx1, hkb, Fas3, CG2201, odd, bi, Mhcl, Akt, CG7650, plx, Sms, Rab23, Prosbeta5R2, INPP5E, Hr39, Abl, TfAP-2, lace,
Sgs1, Sfp26Ad, Gpdh1, COX7AL2, CG2519, Nadk1a, shot, bin3, Ttc7, PIG-H, Kmn2, CG3036, Blimp-1, wg, vvl, mib1, danr, Fbxl7, Wnt4, Cyp6a8, CG18809, zf30C, dsx, crp, crc,
Tom, Ptr, NHP2, Mondo, CG14502, smash, ems, Amy-p, salm, brat, Sirup, CG7227, CG6244, tey, SoxN, LRP1, EcR, CG14757, Sox102F, robo2, E2f1, BobA, Lrch, IntS6, CLIP-190,
Rtel1, Bsg, imd, grh, Dp1, kmr, hbn, Vha55, Snx3, tin, Sik3, lbl, CG8306, zfh2, vimar, toy, stwl, sgl, dve, Tab2, RpS21, Rac2, Drat, Dfd, Cyt-b5,
CG3919, CG3104, CG30156, CG2991, CG17002, SKIP, RYBP, Edem2, CG16974, hth, Hsp70Ab, Hsp70Aa, Gp150, Cerk, Cbl, CG15021, RpL7, Ripalpha, pdm2, Mef2, CdGAPr, CG14657, CG10466, Pmvk, Ddr,
px, RpS26, Ir68a, CG7518, CG6424, CG5885, CG46315, CG4598, CG44194, CG17327, CG1142, CG11362, amos, Uba1, GstD11, CG10035, tll, aos, CG18549, Awh, lab, hts, Oatp30B, Galphai, CalpA,
skl, sas, mtd, gl, Ten-a, RpS11, ASPP, eIF3f1, siz, rho, SPoCk, CG33229, AGO2, tal-AA, tal-3A, tal-2A, tal-1A, sgg, eg, cid, cbc, CG8230, CG42249, tai, scrib,
eIF3g1, bru3, abd-A, Prosalpha3, NetA, Itpr, HGTX, CG10543, drm, VepD, RpL23A, scyl, mthl2, Polr1D, TM9SF3, CG42449, CG14561, ths, rib, ktub, gish, Svil, Mo25, MED7, Ir48c,
Cap-H2, CG10011, smal, retn, atms, RpL22, Mid1, CG44088, wdb, lov, crb, Rbpn-5, CG3408, kuz, ind, dpp, Tsp39D, Pka-R2, Hip14, PolD1, CG8034, CG42748, CG3097, CG13465, CG12128,
B4, shn, esg, CG9003, CG34228, CG14891, wts, srp, dj-1beta, Lmx1a, CG6891, Kpc1, CG42542, CCKLR-17D3, milt, knon, en, Socs36E, SmD3, Sema2a, Oda, Mccc1, CG43736, CG33096, CG33095,
Acf, trn, raskol, heph, Ziz, Nup50, CG8173, CG5199, Asap, psq, gcm, Rm62, wcy, ph-d, mam, kek5, btd, SteXh:CG42398, RpS13, RhoGAP71E, Rae1, Prosalpha6, Npc1a, MICU3, HBS1,
CSN8, Bcs1, CG15482, CG13454, CG12025, Amy-d, jim, emc, dpn, Su(z)2, Ptx1, E(spl)malpha-BFM, CG30089, CG11791, spin, Spt3, Nedd4, NELF-B, Glo1, Edc3, DCAF12, Cad74A, BNIP3, CG12155, fus,
RpL26, klhl10, Trf2, Rab2, Mob4, Frl, CG2224, CG13484, CDase, sd, sau, lig, grnd, ebi, dati, bowl, bbc, Src42A, RpS3A, PAN3, Mkrn1, Inx3, Imp, CG43116, CG3842,
CG32486, CG17977, CG17683, CG15387, CG10283, Ars2, AP-2alpha, al, Scr, wrm2, wrm1, CG13287, TfIIA-S, Pli, Galphao, CG12895, rdx, ck, SLIRP2, Mkk4, Mbs, Hrb27C, CG9801, Nasp, CG33679,
CG11030, ttk, trh, so, slmb, knrl, ema, Sulf1, Calr, CG5793, ssh, melt, Kdm5, l(3)05822, bora, blot, bic, Tsp26A, Trim9, Sox21b, Sam-S, Rpi, Nmnat, Nhe1, Ndfip,
Krn, Dlc90F, Dbx, Ccp84Ab, CG46301, CG31551, CG17574, CG14011, sr, sens-2, rux, pnt, pigs, mim, l(2)k14505, kermit, ich, hrg, cta, bs, brwl, Zasp52, RpS9, RhoGAP18B, Ptpmeg2,
Pih1D1, MRP, MCTS1, Lpin, Jon99Ciii, Hers, Clamp, CheB42c, CG43149, CG15059, CG11007, Arp2, vnd, kni, ctp, Tango11, Nnp-1, Grx3, CG33116, CG30398, BTBD9, Atg8a, trc, lmgA, coro,
baf, Cka, CG6420, drn, CG32221, CG17834, CAP, snRNP-U1-70K, pros, pns, drongo, beta-PheRS, VhaPPA1-1, RpS28a, Mgat2, His1:CG33813, His1:CG31617, CG31826, CG12091, Axn, wnd, otp, noc, Hph, CG9281,
CG8314, CG2611, CG15601, yellow-e3, stx, strat, sdt, ras, Orai, ogre, mtsh, mod, lili, krz, jvl, fd102C, eff, caps, bou, borr, akirin, Uvrag, RpS7, RpL37A, Rilpl,
Ptp61F, Prosbeta7, Pep, Ocho, Gug, Drep4, CG6983, CG34150, CG14621, 312, zfh1, nrv2, Tk, Ih, CycA, sli, m-cup, gcl, fidipidine, csul, E(spl)mgamma-HLH, Det, Egfrap, CG15480, CG14767,
tutl, Srpk79D, Regnase-1, RSG7, Pvf3, Psi, MetRS-m, Ccp84Ad, CG9107, CG14840, CG14573, CG14568, Amun, dan, crol, GATAd, CG8677, CG30122, Atg18b, rogdi, omd, mRpL35, hdm, halo, flfl,
fl(2)d, eve, eIF5B, dpr19, bai, armi, Ythdf, Ykt6, Spt, SmE, Rab26, Prx6c, Pc, Nup44A, Ntmt, NetB, ND-B14.7, Mitofilin, Mat1, Indy, Hydr1, Hr51, Gss2, Gss1, CycK,
CG9536, CG8243, CG46463, peo, CG42340, CG3918, CG34132, CG3407, CG33303, CG32944, CG18659, CG18132, CG18063, CG17490, CG13339, CG11811, Ankle2, ACC, ph-p, alt, Wdr62, Tbc1d15-17, Rh5, RagA-B, E(spl)m8-HLH,
CG7655, CG11970, CG11617, cyst, ckn, aPKC, Ssl1, Chro, Caf1-105, Paip1, CG11777, CASK, sbb, msi, l(1)sc, gt, dnk, Usp15-31, Smu1, Smg5, Pbgs, Manf, Kank, D, CG7164,
Brd7-9, CG31522, CG14879, CG14186, CG10098, Ance, Alh, sick, nclb, comm2, Rpp20, Rpn13, RPA1, Men-b, Mcm2, Eaf, Doc3, CtsL1, COX6B, eIF2A, CG6051, CG6044, CG33932, CG30016, CG12163,
zetaCOP, toc, stan, oc, nej, mRpS16, lin-28, laza, l(1)G0289, corn, cg, alphaTub84D, Uba2, Sh3beta, SamDC, RpS20, RhoGAP93B, Pgant5, OXA1L, HnRNP-K, HipHop, CrebB, CenG1A, Cds, Cat,
atos, CG7394, CG5828, CG5039, CG4730, CG43051, CG42688, CG31038, tei, CG17568, CG17271, CG14074, CG14073, CG13032, CG10413, mmy, ebd2, bib, Unc-115a, TRAM, RasGAP1, Dmtn, DNAlig3, CIAPIN1, CG8155,
Arf6, pes, p23, msn, hyd, for, eIF4E6, atl, Syx18, RpL8, Rho1, Pits, PH4alphaSG2, Mettl3, Maf1, KrT95D, Jon99Fi, Doa, DNAlig1, DCP1, CG8414, CG33203, CG1951, CG17681, CG17108,
CG13784, CG12523, Br140, sfl, Vps8, Ubc10, Swip-1, Rab30, Phs, Pax, Orc2, EMC5, Caper, CG5033, CG13085, CG11999, CG1161, Alp12, dbr, apt, Tsp42Ee, Tsp42Ed, Six4, FANCI, Dci,
CSN4, CG8726, CG15014, CG13748, C15, svr, sdk, sca, salr, rgr, gzl, fz4, ara, TfIIS, Tctp, TTLL15, Sin3A, SdhC, Rnf146, Pde11, ND-B14.5B, Lnpk, Ilp6, E(spl)m4-BFM, CG6329,
loaf, CG5114, CG42671, CG34277, CG31542, CG15160, CG14852, CG14693, BEAF-32, yps, wb, RtGEF, Lam, La, Hel25E, Fem-1, Ero1L, Cul5, Cpr35B, Bicra, ssp, pic, icln, fdl, Sym,
RhoGAP54D, Mcm5, Madm, DEF8, Csp, CG7420, CG31687, CG31683, CG30105, CG18858, CG11523, Art1, Adsl, wrd, vg, twi, ssp3, ssp2, primo-1, mys, Pss, fs(1)h, cnn, cdm, Golgin97,
Nxf3, Meics, Jon25Bii, Fnta, CG8777, Ctu1, CG7810, CG7806, Nubp2, CG32452, Argp, ArfGAP3, upd2, kay, gny, fzr, RhoGEF2, Pdk1, PRAS40, Mocs2B, Mocs2A, Hsp27, Clbn, CG9837, tacc
